# Insulin-like Growth Factor-2 mRNA Binding Proteins (IGF2BPs/IMPs/VICKZs) bind RNA

Organism: Homo sapiens
Source: miEAA, miRPathDB Reactome mature

microRNAs (23):
hsa-miR-33b-5p hsa-miR-320b hsa-miR-196a-5p hsa-miR-6507-3p hsa-miR-98-5p hsa-miR-33a-5p hsa-let-7d-5p hsa-miR-196b-5p hsa-miR-145-5p hsa-miR-877-5p hsa-let-7e-5p hsa-let-7a-5p hsa-miR-429 hsa-miR-544b hsa-miR-744-5p hsa-miR-4289 hsa-let-7b-5p hsa-miR-5195-5p hsa-miR-100-5p hsa-miR-378a-3p hsa-let-7g-5p hsa-miR-34a-5p hsa-let-7c-5p
